Organism: Caenorhabditis elegans
Source: Gene Ontology annotations
Aspect: molecular function
Evidence codes: IBA biological aspect of ancestor; IEA electronic annotation

Genes annotated directly (1):
- gana-1: enables, IEA; IBA

GO term: alpha-galactosidase activity
Catalysis of the hydrolysis of terminal, non-reducing alpha-D-galactose residues in alpha-D-galactosides, including galactose oligosaccharides, galactomannans and galactolipids.
Identifier: GO:0004557
Synonyms: melibiase activity
Parent terms: is a galactosidase activity
